PD092859
Homo sapiens, Probes & Drugs

Targets (4):
- HTR7 (5-hydroxytryptamine receptor 7): biochemical pActivity 6.77; cellular pActivity 7.82
- DRD2 (dopamine receptor D2): biochemical pActivity 6.84
- HTR1A (5-hydroxytryptamine receptor 1A): biochemical pActivity 6.55
- HTR2A (5-hydroxytryptamine receptor 2A): biochemical pActivity 6.58
